Organism: Homo sapiens
Source: Enrichr library DisGeNET
Set type: genes associated with a disease
Resource: https://www.disgenet.org

Genes (184):
MAGEA3 BAP1 DDX53 SPANXA2 TFPI2 SEMG1 SLC12A9 MIR199A2 SSX4 TP53 ERBB2 TP63 PTGS2 MIR199A1 GAGE4 CYP3A7 CTAG2 HSPB9 SHBG SPMAP2 WT1 PPIG MAGEC2 GAGE1 HSPA4
SLCO6A1 SS18 MPG JAK2 SPRY4 DRD1 PLAAT4 SINHCAF ESR1 ERCC4 SPA17 LEMD1 TNFRSF10B DMRT1 HDAC1 APC ZNF654 MAGEA2B NANOG MAGEA1 SULF1 SULF2 MAGED4 CTAG1B CT83
POU5F1 STK11 CCNK ANKRD36B RXFP2 GH2 XIST ERCC1 TNFSF10 ITGA5 TSPY3 DNMT3A RHOXF2 CACNA1F CLU AKAP3 H19 LHCGR LDHC GAGE5 SLC16A5 KMT2A CDKN1A MIR17 LOC100288966
NDC80 TEAD1 KLK11 PPP1R13L CKAP4 SPAG17 DNMT1 ERVW-1 ATM KLK14 SPANXA1 DLK1 CSF2 SYCP1 APEX1 AR GARIN1A TSPY4 ICAM1 ROBO3 RASSF1 DYNLT1 GLRX2 RTL1 IGHV1-12
IL13RA2 PIWIL2 SERPINE1 HLA-C MLH1 VCP APOE SCGB3A1 STK17A KIT DNAJB1P1 RPE65 MLANA PIWIL4 MOK MDM2 MYCN HPGDS GSTK1 DKK3 GGCT FBXW4 PODXL MAGED4B SSX2B
FAS ESCO1 TEKT5 AGER AFP SCPEP1 GPT TSHZ1 CYP1A1 SYT1 UVRAG PRAME INHA SSX1 GDF1 LUZP4 PDE11A PCYT1A ARSL CT45A2 TSPY10 ERCC2 SSX4B KITLG KDM5B
SPAG9 CMTM3 AZF1 MSH2 CTAG1A RNH1 INSL3 MRC1 GSTP1 ATF7IP CTDSP1 CTU1 SHC3 PCNA FSHR MGMT SRD5A2 SLCO1B3 CT45A1 BCL10 MAGEA4 TRO PIWIL1 RIMS2 SSX2
CTCF CTCFL CCNA1 XAGE1A CFHR2 XAGE1B TSGA10 SPANXC CYP3A5

Set: Malignant neoplasm of testis
